Structure: ABpraaapaav
Species: Caenorhabditis elegans
Database: WormBase anatomy annotations
Description: embryonic cell
Identifier: WBbt:0005974
Parent terms: is a apoptotic cell; is a embryonic cell

Genes expressed here (5):
- egl-18 (Putative transcription factor egl-18): WBPaper00004833
- hcp-3 (Histone H3-like centromeric protein hcp-3): uncertain, WBPaper00005281
- ten-1 (EGF-like domain-containing protein;Teneurin-1;Tox-GHH domain-containing protein): WBPaper00025239
- elt-6 (Transcription factor elt-6): WBPaper00004833
- hlh-4 (Helix-loop-helix protein 4): WBPaper00054218
